Organism: Homo sapiens
Source: Harmonizome dataset TargetScan Predicted Nonconserved microRNA Targets
Set type: microRNA
Association: target gene-microRNA associations predicted using nonconserved miRNA seed sequences
Measurement: association by computational motif search

Genes (221):
ME1, GFM2, ACTR2, LUC7L, MS4A12, AQP4, LIG4, A2ML1, KCNH8, RPS6KA5, CEACAM5, STXBP4, EXOC4, PTPN12, ZNF345, ADIPOQ, TRDN, MAP3K19, ARMC8, AGO2, DISC1, FBXL3, CP, PAPOLG, SNX18,
HTR1F, NKAIN3, KNG1, CEP95, FAM170A, GABRA6, GLYCTK, SEC22C, LRCH1, NEUROD4, SERPINA1, KRTAP2-2, PRKACB, RAB3GAP1, COL16A1, FAM76B, COL24A1, LRRC75A, PPP2CB, TPM1, DTX3L, RBM27, OSBPL3, PGAM1, CAPZA2,
CCDC22, SLC60A1, ATF1, RBM7, HSDL1, CYTIP, TAF5L, FAM120AOS, MFAP5, UCHL1, OAS2, RPE, SMCO1, IKZF3, PGAM4, ZNF317, OXR1, ZNF24, ENTPD7, WNT6, MLANA, SLA, SPIRE1, ZSCAN29, KRT38,
ZNF397, LRRC37A3, LOC200726, KBTBD2, PLEKHF2, DCTN4, HPDL, TET2, MCTP2, ZNF671, NAMPT, ZFAND5, IL26, GAB1, MRPS25, ZMAT1, IRF7, QKI, SPAG9, MCM6, PTCD3, OLFML1, PLCL2, PPP1R26, TOR1B,
ADNP, GREM1, ZNF415, DLG5, DSCC1, TIAM1, KIAA1217, POLR2M, MOAP1, THBS1, DTHD1, SASH3, ZIK1, STK16, ZNF326, PUDP, CDIN1, GLS, MBOAT4, PTPRZ1, RYR3, GCOM1, PM20D2, SUCO, PYROXD1,
PCDHB7, CKAP2, FBXO25, URM1, NRAS, MAGEA2, RNF20, SHC4, BTLA, MAGEA2B, MLC1, KPNA4, TBC1D14, PKD2, TBC1D15, BMPR1B, SPIRE2, HMGN2, POLR2D, PGR, ST8SIA1, DYNC2H1, DUOX1, TDRD5, AVPI1,
MYRIP, NUDT4, PANX3, BEX5, SLAIN2, WFDC11, LEPR, ZNF676, ZNF695, CDS2, GHR, POLR1F, TACSTD2, UBQLN3, MYO3B, CNTN2, BBS10, LMBR1, PWWP2A, LYSMD4, KLHL4, ITK, ELOB, ZNF862, PDGFRL,
FADS2, ASXL2, ZNF566, MAGEA1, SLC35F5, YIPF6, TMEM267, RMP64, PGC, NME5, POGLUT3, REEP5, LRRC59, SLCO3A1, EXOC8, BRIP1, FTH1, SLC4A7, TNPO1, SOCS5, LAPTM5, INTS7, MLLT10, FAM161B, PRR23C,
RNF6, RERG, ZNF649, SEMA3C, API5, LRRTM1, MAGEA5P, CEACAM6, LOC100533997, GALR1, CRK, RGS3, MAGEA4, ARL1, PRMT3, HEATR1, SDE2, GPD2, DNAH5, AZI2, CAST

Set: hsa-miR-151-3p
Link: http://www.targetscan.org/cgi-bin/targetscan/vert_70/targetscan.cgi?mirg=hsa-miR-151-3p
